# MINAPRINE HYDROCHLORIDE

Organism: Homo sapiens
Source: DGIdb

Targets (9):
- HTR2A (5-hydroxytryptamine receptor 2A): inhibitor; ChEMBL
- DRD2 (dopamine receptor D2): agonist; ChEMBL
- HTR2B (5-hydroxytryptamine receptor 2B): inhibitor; ChEMBL
- MAOA (monoamine oxidase A): inhibitor; ChEMBL
- CHRM1 (cholinergic receptor muscarinic 1): agonist; ChEMBL
- HTR2C (5-hydroxytryptamine receptor 2C): inhibitor; ChEMBL
- DRD1 (dopamine receptor D1): agonist; ChEMBL
- ACHE (acetylcholinesterase (Yt blood group)): inhibitor; ChEMBL
- KDM4A (lysine demethylase 4A): DTC
